Organism: Homo sapiens
Source: Gene Ontology annotations
Aspect: biological process
Evidence codes: IBA biological aspect of ancestor; IDA direct assay; IMP mutant phenotype; TAS traceable author statement

Genes annotated directly (7):
- IL10 (interleukin 10): involved in, IDA PMID:18383040
- PTPN3 (protein tyrosine phosphatase non-receptor type 3): involved in, IMP PMID:12207026
- ROCK1 (Rho associated coiled-coil containing protein kinase 1): involved in, TAS (has output APP; part of regulation of amyloid precursor protein catabolic process) PMID:27853422
- TIMP1 (TIMP metallopeptidase inhibitor 1): involved in, IDA PMID:12714508; IBA
- TIMP2 (TIMP metallopeptidase inhibitor 2): involved in, IBA
- TIMP3 (TIMP metallopeptidase inhibitor 3): involved in, IMP PMID:18383040; IBA
- TIMP4 (TIMP metallopeptidase inhibitor 4): involved in, IBA

GO term: negative regulation of membrane protein ectodomain proteolysis
Any process that stops, prevents, or reduces the frequency, rate or extent of membrane protein ectodomain proteolysis.
Identifier: GO:0051045
Synonyms: down regulation of membrane protein ectodomain proteolysis; down-regulation of membrane protein ectodomain proteolysis; downregulation of membrane protein ectodomain proteolysis
Parent terms: is a negative regulation of protein catabolic process; is a negative regulation of proteolysis; is a regulation of membrane protein ectodomain proteolysis
Regulates: negatively regulates membrane protein ectodomain proteolysis
